Relations of Homo sapiens H3C1 in curated interaction databases, through Pathway Commons (part 1 of 2)

H3C1 interacts with A2M (IntAct) [PMID 32814053]; ACE2 (BioGRID) [PMID 36057605]; ACIN1 (BioGRID) [PMID 26527279]; ACO2 (BioGRID) [PMID 27684187]; ACTBL2 (IntAct/BioGRID) [PMID 29568061]; ACTG1 (BioGRID) [PMID 26527279]; ACTL6A (BioGRID) [PMID 26527279, 36089195]; ACTR5 (IntAct) [PMID 29643506]; ADNP (IntAct/BioGRID) [PMID 29568061, 34079125, 36089195]; ADNP2 (BioGRID) [PMID 36089195]; ADSS2 (BioGRID) [PMID 27684187]; AFF4 (IntAct/BioGRID) [PMID 29568061, 36089195]; AHCTF1 (BioGRID) [PMID 34079125, 36089195]; AHSG (IntAct/BioGRID) [PMID 29568061]; AIMP2 (IntAct) [PMID 27107014]; AIRE (IntAct/BioGRID) [PMID 18292755]; AKAP5 (IntAct/BioGRID) [PMID 26496610]; AKT2 (BioGRID) [PMID 22158034]; ANAPC1 (IntAct/BioGRID) [PMID 29568061]; ANAPC11 (BioGRID) [PMID 32076268]; ANAPC16 (IntAct/BioGRID) [PMID 29568061]; ANAPC5 (IntAct/BioGRID) [PMID 29568061]; ANAPC7 (BioGRID) [PMID 36089195]; ANK3 (BioGRID) [PMID 34079125]; ANKRD42 (IntAct/BioGRID) [PMID 29568061].
H3C1 interacts with ANLN (BioGRID) [PMID 36089195]; ANP32A (BioGRID) [PMID 15100215, 15136563]; ANP32B (IntAct/BioGRID) [PMID 18039846, 29568061]; ANP32E (IntAct/BioGRID) [PMID 24463511, 29568061]; AP2B1 (BioGRID) [PMID 34079125]; APEX1 (BioGRID) [PMID 36089195]; API5 (IntAct/BioGRID) [PMID 29568061]; APLF (BioGRID) [PMID 33961781]; AQR (IntAct/BioGRID) [PMID 29568061]; ARHGAP11A (IntAct/BioGRID) [PMID 25281560, 36089195]; ARID2 (IntAct/BioGRID) [PMID 26527279, 29568061, 36089195]; ARID3A (IntAct/BioGRID) [PMID 29568061, 36089195]; ARID3B (BioGRID) [PMID 36089195]; ARID4A (BioGRID) [PMID 36089195]; ARID4B (IntAct/BioGRID) [PMID 29568061]; ASF1A (BIND/IntAct/DIP/BioGRID/HPRD) [PMID 10759893, 14718166, 15664198, 18971269, 19410544, 19498464 and 13 more]; ASF1B (BIND/IntAct/DIP/BioGRID/HPRD) [PMID 12842904, 14718166, 15664198, 17353931, 19410544, 19498464 and 12 more]; ASH1L (BioGRID) [PMID 17923682, 21239497]; ASH2L (BioGRID) [PMID 16713563]; ASXL2 (BioGRID) [PMID 11742995, 27775714]; ATAD2 (IntAct/BioGRID) [PMID 25281560, 34079125, 36089195]; ATAD2B (BioGRID) [PMID 36089195]; ATAD5 (IntAct/BioGRID) [PMID 25281560, 29568061, 34079125, 36089195]; ATM (BioGRID) [PMID 20081839]; ATP5MG (BioGRID) [PMID 36089195].
H3C1 interacts with ATRX (IntAct/BioGRID) [PMID 21421568, 29568061, 33961781, 34079125, 36089195]; ATXN1 (IntAct/BioGRID) [PMID 23275563]; ATXN3 (IntAct) [PMID 32814053]; ATXN7 (IntAct) [PMID 15115762]; AURKA (BioGRID) [PMID 20596670]; AURKB (BioGRID/HPRD) [PMID 10949293, 11756469, 18477699, 21397507, 24571573, 34079125 and 1 more]; AURKC (BioGRID) [PMID 15316025]; BANF1 (IntAct/BioGRID) [PMID 16203725, 16622419, 25281560]; BAP1 (BioGRID) [PMID 36089195]; BARD1 (IntAct/BioGRID) [PMID 25281560, 25634209, 36089195]; BAZ1A (BioGRID) [PMID 25533843, 34079125, 36089195]; BAZ1B (IntAct/BioGRID) [PMID 23319141, 29568061, 34079125, 36089195]; BAZ2A (BioGRID) [PMID 34079125, 36089195]; BAZ2B (BioGRID) [PMID 36089195]; BBX (IntAct/BioGRID) [PMID 29568061, 36089195]; BCAP31 (BioGRID) [PMID 34079125]; BCAS3 (BioGRID) [PMID 17505058]; BCAS4 (BioGRID) [PMID 17505058]; BCCIP (IntAct/BioGRID) [PMID 29568061, 36089195]; BCLAF1 (BioGRID) [PMID 26527279]; BCORL1 (BioGRID) [PMID 36089195]; BIRC5 (BioGRID) [PMID 36089195]; BLM (IntAct/BioGRID) [PMID 29568061, 34079125, 36089195]; BMI1 (BioGRID) [PMID 26468281, 36089195]; BMS1 (BioGRID) [PMID 26527279].
H3C1 interacts with BOD1L1 (BioGRID) [PMID 36089195]; BOLA2 (BioGRID) [PMID 26527279]; BOLA2B (BioGRID) [PMID 26527279]; BOP1 (BioGRID) [PMID 36089195]; BORCS6 (BioGRID) [PMID 34079125]; BPTF (IntAct/BioGRID) [PMID 16728976, 29568061, 34079125, 36089195]; BRCA1 (BioGRID) [PMID 36089195]; BRD1 (IntAct/BioGRID) [PMID 25281560, 27142060, 36089195]; BRD2 (IntAct/BioGRID) [PMID 21179020, 25281560, 29568061, 34079125, 36089195]; BRD3 (IntAct/BioGRID) [PMID 25281560, 34079125, 36089195]; BRD4 (IntAct/BioGRID) [PMID 19766566, 29568061, 30554943, 32416067, 36089195]; BRD7 (IntAct/BioGRID) [PMID 12489984, 26527279, 29568061, 36089195]; BRD8 (IntAct) [PMID 24463511]; BRD9 (BioGRID) [PMID 36089195]; BRIP1 (BioGRID) [PMID 27399284, 36089195]; BRIX1 (IntAct/BioGRID) [PMID 29568061]; BRMS1L (IntAct/BioGRID) [PMID 29568061]; BRPF1 (BioGRID) [PMID 20400950, 36089195]; BTF3 (BioGRID) [PMID 33644029]; BUB3 (BioGRID) [PMID 26527279]; BUD31 (IntAct/BioGRID) [PMID 29568061, 36089195]; C17orf49 (IntAct/BioGRID) [PMID 29568061]; C1QBP (IntAct/BioGRID) [PMID 29568061, 33961781]; C1orf174 (IntAct/BioGRID) [PMID 29568061]; C5orf24 (BioGRID) [PMID 36089195].
H3C1 interacts with C7orf50 (IntAct/BioGRID) [PMID 29568061, 36089195]; C9orf78 (IntAct/BioGRID) [PMID 29568061, 36089195]; CABIN1 (IntAct/BioGRID) [PMID 24981860, 25281560, 33961781]; CACTIN (IntAct/BioGRID) [PMID 29568061, 36089195]; CALR (BioGRID) [PMID 36089195]; CAMK2A (IntAct/BioGRID) [PMID 31980649]; CAMSAP3 (BioGRID) [PMID 26527279]; CARM1 (BioGRID) [PMID 12498683, 15471871, 17043108, 22451921, 28844863]; CBX1 (IntAct/BioGRID/HPRD) [PMID 11242053, 11882902, 15100215, 15136563, 15960974, 16415788 and 5 more]; CBX2 (IntAct/DIP/BioGRID) [PMID 18927235, 25281560, 34079125, 36089195]; CBX3 (IntAct/BioGRID) [PMID 15136563, 16415788, 20011120, 20871592, 24576085, 24981860 and 4 more]; CBX4 (IntAct/DIP/BioGRID) [PMID 18927235, 36089195]; CBX5 (IntAct/BioGRID) [PMID 16415788, 16622419, 16687578, 19498464, 19783980, 20011120 and 10 more]; CBX6 (IntAct/DIP/BioGRID) [PMID 18927235]; CBX7 (IntAct/DIP/BioGRID) [PMID 16537902, 18927235]; CBX8 (IntAct/DIP/BioGRID) [PMID 18927235, 36089195]; CCAR1 (BioGRID) [PMID 26527279]; CCDC6 (BioGRID) [PMID 26496610]; CCDC71L (BioGRID) [PMID 36089195]; CCDC86 (BioGRID) [PMID 26527279, 36089195]; CCDC92 (IntAct) [PMID 27107014]; CCNF (BioGRID) [PMID 33729478]; CCNL1 (BioGRID) [PMID 36089195]; CD81 (BioGRID) [PMID 23463506]; CDAN1 (IntAct/BioGRID) [PMID 22407294, 24981860, 25281560].
H3C1 interacts with CDC16 (IntAct/BioGRID) [PMID 29568061]; CDC20 (BioGRID) [PMID 36520528]; CDC23 (IntAct/BioGRID) [PMID 29568061]; CDC27 (IntAct/BioGRID) [PMID 29568061, 36089195]; CDC45 (BioGRID) [PMID 20818375]; CDC73 (BioGRID) [PMID 22451921]; CDCA2 (IntAct/BioGRID) [PMID 25281560, 34079125, 36089195]; CDCA5 (IntAct/BioGRID) [PMID 25281560, 34079125]; CDCA8 (IntAct/BioGRID) [PMID 25281560, 34079125, 36089195]; CDH1 (BioGRID) [PMID 25468996, 29466696]; CDIN1 (IntAct/BioGRID) [PMID 25281560]; CDK8 (IntAct) [PMID 26496610]; CDK9 (BioGRID) [PMID 26209609]; CDYL (IntAct/BioGRID) [PMID 16415788, 19808672, 33097091, 34079125, 36089195]; CDYL2 (BioGRID) [PMID 33097091]; CENPA (BioGRID/HPRD) [PMID 15282608, 16622419]; CENPC (BioGRID) [PMID 34079125, 36089195]; CENPM (BioGRID) [PMID 25775162]; CENPT (BioGRID) [PMID 25775162]; CENPV (BioGRID) [PMID 36089195]; CENPW (BioGRID) [PMID 25775162]; CEP170P1 (IntAct) [PMID 26496610]; CETN2 (BioGRID) [PMID 33961781]; CFDP1 (IntAct/BioGRID) [PMID 29568061]; CHAF1A (BIND/IntAct/DIP/BioGRID/HPRD) [PMID 14718166, 15327775, 15664198, 16622419, 17081972, 19410544 and 16 more].
H3C1 interacts with CHAF1B (BIND/IntAct/DIP/BioGRID/HPRD) [PMID 14718166, 15664198, 16622419, 17081972, 19410544, 19410545 and 16 more]; CHAMP1 (IntAct/BioGRID) [PMID 29568061, 36089195]; CHD1 (BioGRID) [PMID 16372014, 34079125, 36089195]; CHD1L (BioGRID) [PMID 36089195]; CHD3 (IntAct/BioGRID) [PMID 11850410, 16728976, 25533843, 29020631, 29568061, 34079125 and 1 more]; CHD4 (BioGRID) [PMID 21278251, 24576085, 26527279, 31970415, 32251276, 32744500 and 1 more]; CHD5 (BioGRID) [PMID 36089195]; CHD6 (BioGRID) [PMID 36089195]; CHD7 (BioGRID) [PMID 34079125, 36089195]; CHD8 (IntAct/BioGRID) [PMID 29568061, 34079125, 36089195]; CHEK1 (BioGRID) [PMID 29760279]; CHERP (BioGRID) [PMID 26527279]; CHTOP (IntAct/BioGRID) [PMID 29568061]; CHUK (BioGRID) [PMID 35918322]; CIC (BioGRID) [PMID 36089195]; CIZ1 (BioGRID) [PMID 36089195]; CKAP4 (BioGRID) [PMID 26527279, 34079125]; CLPX (IntAct/BioGRID) [PMID 29568061]; CLTCL1 (BioGRID) [PMID 33961781]; CMAS (IntAct/BioGRID) [PMID 25281560, 29568061, 36089195]; CNBP (BioGRID) [PMID 26527279]; CNOT7 (IntAct) [PMID 24209620]; COPRS (IntAct/BioGRID) [PMID 18404153, 26527279]; COPS2 (BioGRID) [PMID 17339334]; CPVL (IntAct/BioGRID) [PMID 25281560].
H3C1 interacts with CREB1 (BioGRID) [PMID 12933667, 19279000]; CREBBP (BioGRID) [PMID 10097092, 11585930, 12566391, 12665567, 14720327, 15005629 and 7 more]; CRTC2 (BioGRID) [PMID 19279000]; CSN2 (BioGRID) [PMID 36089195]; CSNK2A1 (BioGRID) [PMID 36089195]; CSNK2A2 (BioGRID) [PMID 36089195]; CSNK2B (BioGRID) [PMID 36089195]; CSTB (BioGRID) [PMID 20075068, 26527279]; CSTF3 (IntAct/BioGRID) [PMID 29568061]; CTBP1 (IntAct) [PMID 31041561]; CTCF (IntAct/BioGRID) [PMID 29568061]; CTCFL (BioGRID) [PMID 17048991]; CTDSPL2 (BioGRID) [PMID 36089195]; CTNNB1 (BioGRID) [PMID 27684187]; CTNNBL1 (IntAct/BioGRID) [PMID 29568061]; CTR9 (BioGRID) [PMID 22451921]; CTSD (IntAct) [PMID 32814053]; CUL4A (BioGRID) [PMID 17041588]; CUL4B (BioGRID) [PMID 28225217]; CUX1 (IntAct/BioGRID) [PMID 29568061, 34079125, 36089195]; CWC15 (BioGRID) [PMID 26527279]; CWC27 (BioGRID) [PMID 36089195]; CWF19L1 (IntAct/BioGRID) [PMID 29568061]; CYP1B1 (BioGRID) [PMID 26944194]; DAP3 (BioGRID) [PMID 36089195].
H3C1 interacts with DAW1 (BioGRID) [PMID 24981860]; DAXX (IntAct/DIP/BioGRID) [PMID 23142979, 25275136, 28514442, 33961781]; DBN1 (BioGRID) [PMID 26527279]; DCAF1 (BioGRID) [PMID 22184063]; DCPS (BioGRID) [PMID 29478914]; DCUN1D5 (BioGRID) [PMID 36089195]; DDB1 (IntAct/BioGRID) [PMID 17041588, 31142837, 36089195]; DDB2 (IntAct/BioGRID) [PMID 28035050, 31142837]; DDX10 (IntAct/BioGRID) [PMID 29568061]; DDX18 (IntAct/BioGRID) [PMID 29568061]; DDX21 (BioGRID) [PMID 26527279]; DDX24 (IntAct/BioGRID) [PMID 29568061, 36089195]; DDX27 (IntAct/BioGRID) [PMID 29568061]; DDX31 (IntAct/BioGRID) [PMID 29568061, 36089195]; DDX52 (IntAct/BioGRID) [PMID 29568061]; DDX54 (IntAct/BioGRID) [PMID 29568061, 36089195]; DDX55 (BioGRID) [PMID 36089195]; DEK (IntAct/BioGRID) [PMID 12140263, 16696975, 29568061, 36089195]; DENND6A (BioGRID) [PMID 34079125]; DHCR7 (BioGRID) [PMID 36089195]; DHFR2 (BioGRID) [PMID 34079125]; DHX35 (IntAct/BioGRID) [PMID 29568061]; DHX37 (IntAct/BioGRID) [PMID 29568061, 36089195]; DHX38 (IntAct/BioGRID) [PMID 29568061]; DHX8 (BioGRID) [PMID 36089195].
H3C1 interacts with DIDO1 (IntAct/BioGRID) [PMID 29568061, 34581668, 36089195]; DLGAP5 (BioGRID) [PMID 36089195]; DMAP1 (IntAct/BioGRID) [PMID 24463511, 29568061, 36089195]; DNAJC11 (IntAct) [PMID 26496610]; DNAJC17 (IntAct/BioGRID) [PMID 29568061]; DNAJC8 (IntAct/BioGRID) [PMID 29568061]; DNAJC9 (IntAct/BioGRID) [PMID 19410544, 25281560, 26527279, 29568061, 32296183, 33957083 and 1 more]; DNM2 (IntAct) [PMID 32814053]; DNMT1 (IntAct/BioGRID) [PMID 26527279, 29568061, 32144273, 32884836, 34079125, 36089195]; DNMT3A (IntAct/BioGRID) [PMID 19834512, 20223770, 25281560, 26912663, 34079125, 36089195]; DNMT3B (BioGRID) [PMID 26912663]; DNTTIP1 (IntAct/BioGRID) [PMID 25281560, 36089195]; DNTTIP2 (BioGRID) [PMID 34079125, 36089195]; DPF2 (BioGRID) [PMID 27775714, 28533407, 29429572]; DPF3 (IntAct/BioGRID) [PMID 27402533]; DPP4 (BioGRID) [PMID 34709727]; DPY30 (BioGRID) [PMID 36089195]; DSP (BioGRID) [PMID 26527279]; DTX2 (BioGRID) [PMID 32937373]; DYNC1H1 (IntAct/BioGRID) [PMID 29568061]; DYRK1A (BioGRID) [PMID 10644696]; E2F7 (BioGRID) [PMID 26527279]; EBNA1BP2 (IntAct/BioGRID) [PMID 29568061, 34079125, 36089195]; EDF1 (IntAct/BioGRID) [PMID 25281560, 29568061]; EED (BioGRID) [PMID 17210640, 34079125, 36089195].
H3C1 interacts with EEF1A1 (BioGRID) [PMID 26527279]; EGFR (IntAct) [PMID 12577067]; EGLN1 (BioGRID) [PMID 19624289]; EHMT1 (IntAct/BioGRID) [PMID 20084102, 20118233, 29568061, 30102379, 33961781, 34079125 and 1 more]; EHMT2 (IntAct/BioGRID) [PMID 16185068, 20118233, 25420628, 29568061, 33961781, 34079125 and 1 more]; EID1 (BioGRID) [PMID 11964378]; EIF4B (BioGRID) [PMID 26527279]; EIF4G1 (BioGRID) [PMID 24248602]; ELF2 (IntAct/BioGRID) [PMID 25281560, 29568061, 36089195]; ELK4 (IntAct/BioGRID) [PMID 31980649]; ELOA (IntAct/BioGRID) [PMID 29568061, 36089195]; EMD (IntAct/BioGRID) [PMID 29568061]; EMG1 (IntAct/BioGRID) [PMID 29568061, 36089195]; EP300 (BioGRID) [PMID 8945521, 10545121, 11689448, 11691934, 11830591, 11884585 and 35 more]; EP400 (IntAct) [PMID 24463511]; EPC1 (IntAct) [PMID 24463511]; EPC2 (IntAct) [PMID 24463511]; ERCC6 (BioGRID) [PMID 11003660]; ERH (BioGRID) [PMID 26527279]; ESCO1 (BioGRID) [PMID 20331966]; ESCO2 (BioGRID) [PMID 30779731]; ESR1 (IntAct/BioGRID) [PMID 23403292, 31527615]; ESR2 (BioGRID) [PMID 29509190]; ESS2 (BioGRID) [PMID 36089195]; ETV6 (BioGRID) [PMID 31941781].
H3C1 interacts with EXOSC10 (IntAct/BioGRID) [PMID 29568061]; EXOSC2 (IntAct/BioGRID) [PMID 29568061, 36089195]; EXOSC9 (IntAct/BioGRID) [PMID 29568061]; EYA3 (BioGRID) [PMID 36089195]; EZH2 (BioGRID) [PMID 16224021, 16431907, 33479123, 34079125, 35013218, 36089195 and 1 more]; EZHIP (IntAct/BioGRID) [PMID 29568061]; FAM169A (BioGRID) [PMID 36089195]; FAM50A (IntAct/BioGRID) [PMID 29568061, 36089195]; FAN1 (IntAct) [PMID 26496610]; FANCD2 (BioGRID) [PMID 22828868, 29760279]; FANCI (BioGRID) [PMID 36089195]; FBLIM1 (IntAct/BioGRID) [PMID 25416956, 28514442, 33961781]; FBLN1 (IntAct/BioGRID) [PMID 29568061]; FBXO38 (BioGRID) [PMID 36089195]; FBXO44 (BioGRID) [PMID 33357448]; FEN1 (IntAct/BioGRID) [PMID 29568061, 36089195]; FGF14 (IntAct) [PMID 25416956]; FLI1 (BioGRID) [PMID 36089195]; FLNA (BioGRID) [PMID 26527279]; FLOT1 (IntAct/BioGRID) [PMID 25281560]; FLYWCH1 (BioGRID) [PMID 36089195]; FLYWCH2 (IntAct/BioGRID) [PMID 25281560]; FOLH1B (BioGRID) [PMID 34079125]; FOXA1 (BioGRID) [PMID 27926873]; FOXC1 (BioGRID) [PMID 36089195].
H3C1 interacts with FOXJ3 (BioGRID) [PMID 36089195]; FOXK2 (BioGRID) [PMID 36089195]; FOXP1 (BioGRID) [PMID 31941781]; FRG1 (IntAct/BioGRID) [PMID 29568061, 36089195]; FSBP (BioGRID) [PMID 36089195]; FSIP2 (BioGRID) [PMID 36089195]; FTSJ3 (IntAct/BioGRID) [PMID 29568061]; GABPA (BioGRID) [PMID 36089195]; GADD45GIP1 (BioGRID) [PMID 26527279]; GATA4 (BioGRID) [PMID 36089195]; GATAD1 (BioGRID) [PMID 36089195]; GATAD2A (IntAct/BioGRID) [PMID 16415179, 26527279, 29568061, 34079125, 36089195]; GATAD2B (IntAct/BioGRID) [PMID 16415179, 26527279, 29568061, 33961781, 36089195]; GCG (BioGRID) [PMID 30713523]; GINS3 (BioGRID) [PMID 33961781]; GLYR1 (IntAct/BioGRID) [PMID 26527279, 26912663, 29568061, 34079125, 36089195]; GNB2 (BioGRID) [PMID 33961781]; GNB4 (IntAct/BioGRID) [PMID 25281560]; GNL2 (IntAct/BioGRID) [PMID 29568061, 36089195]; GNL3 (IntAct/BioGRID) [PMID 29568061]; GNL3L (BioGRID) [PMID 36089195]; GPATCH4 (BioGRID) [PMID 34079125, 36089195]; GPKOW (BioGRID) [PMID 36089195]; GPX4 (BioGRID) [PMID 36089195]; GRB2 (IntAct/BioGRID) [PMID 12577067].
H3C1 interacts with GRIP1 (BioGRID) [PMID 15471871]; GRN (IntAct) [PMID 32814053]; GRPEL1 (IntAct/BioGRID) [PMID 29568061]; GRWD1 (BioGRID) [PMID 34933446]; GSK3B (IntAct/BioGRID) [PMID 30824926]; GSN (IntAct) [PMID 21179020]; GSTO1 (BioGRID) [PMID 19567704]; GTF2E1 (IntAct/BioGRID) [PMID 29568061, 36089195]; GTF2E2 (IntAct/BioGRID) [PMID 29568061]; GTF2F1 (IntAct/BioGRID) [PMID 29568061]; GTF2F2 (IntAct/BioGRID) [PMID 29568061, 36089195]; GTF2I (BioGRID) [PMID 26527279, 36089195]; GTF3C1 (IntAct/BioGRID) [PMID 29568061, 34079125, 36089195]; GTF3C2 (IntAct/BioGRID) [PMID 29568061, 33961781, 36089195]; GTF3C3 (IntAct/BioGRID) [PMID 29568061, 36089195]; GTF3C4 (IntAct/BioGRID) [PMID 29568061, 36089195]; GTF3C5 (IntAct/BioGRID) [PMID 29568061, 36089195]; GTPBP4 (IntAct/BioGRID) [PMID 29568061, 36089195]; H1-0 (IntAct/BioGRID) [PMID 29568061, 34079125]; H1-1 (IntAct/BioGRID) [PMID 16622419, 29568061, 29764937]; H1-10 (IntAct/BioGRID) [PMID 29568061]; H1-2 (BioGRID) [PMID 23319141, 26527279]; H1-4 (BioGRID) [PMID 23319141]; H1-5 (BioGRID) [PMID 23319141]; H1-6 (BioGRID) [PMID 33961781].
H3C1 interacts with H2AC1 (IntAct/BioGRID) [PMID 26527279, 27992841]; H2AC11 (IntAct/BioGRID) [PMID 23319141, 24463511, 24981860, 28514442, 33961781]; H2AC13 (IntAct/BioGRID) [PMID 23319141, 24463511, 24981860, 28514442, 33961781]; H2AC15 (IntAct/BioGRID) [PMID 23319141, 24463511, 24981860, 28514442, 33961781]; H2AC16 (IntAct/BioGRID) [PMID 23319141, 24463511, 24981860, 28514442, 33961781]; H2AC17 (IntAct/BioGRID) [PMID 23319141, 24463511, 24981860, 28514442, 33961781]; H2AC18 (IntAct/BioGRID) [PMID 25281560, 31759698]; H2AC19 (IntAct/BioGRID) [PMID 25281560, 31759698]; H2AC20 (BioGRID) [PMID 8598932, 16622419, 22467210, 24981860, 26527279]; H2AC21 (IntAct/BioGRID) [PMID 28514442, 33961781]; H2AC4 (IntAct/DIP/BioGRID) [PMID 20080577, 20498094, 21743476, 23415232, 27248496, 29643506 and 2 more]; H2AC7 (IntAct) [PMID 27992841]; H2AC8 (IntAct/DIP/BioGRID) [PMID 20080577, 20498094, 21743476, 23415232, 27248496, 29643506 and 2 more]; H2AX (BioGRID) [PMID 16622419, 20224553, 20587414, 23319141, 26095369, 29229926 and 1 more]; H2AZ1 (BIND/IntAct/BioGRID) [PMID 11101893, 16622419, 23415232, 24463511, 33961781, 34079125]; H2BC1 (IntAct) [PMID 27992841]; H2BC10 (IntAct) [PMID 15115762, 24463511, 27992841]; H2BC11 (IntAct/DIP/BioGRID) [PMID 20498094, 21743476, 29643506, 31142837, 33961781]; H2BC12 (IntAct) [PMID 31759698]; H2BC18 (BioGRID) [PMID 34079125]; H2BC21 (BioGRID) [PMID 26527279, 34786730]; H2BC26 (BioGRID) [PMID 16622419]; H2BC3 (BioGRID) [PMID 20080577, 25533843, 27248496, 35938192]; H2BC4 (IntAct) [PMID 15115762, 24463511, 27992841]; H2BC6 (IntAct) [PMID 15115762, 24463511, 27992841].
H3C1 interacts with H2BC7 (IntAct) [PMID 15115762, 24463511, 27992841]; H2BC8 (IntAct) [PMID 15115762, 24463511, 27992841]; H3-3A (BioGRID) [PMID 29568061]; H3-3B (BioGRID) [PMID 29568061]; H3-7 (IntAct/BioGRID) [PMID 28514442, 33961781]; H3C13 (BioGRID) [PMID 24981860]; H3C14 (BioGRID) [PMID 24981860]; H3C15 (BioGRID) [PMID 24981860]; H4C1 (IntAct/DIP/BioGRID) [PMID 8598932, 12079350, 14578449, 14718166, 16622419, 18571423 and 25 more]; H4C11 (IntAct/DIP/BioGRID) [PMID 8598932, 12079350, 14578449, 14718166, 16622419, 18571423 and 25 more]; H4C12 (IntAct/DIP/BioGRID) [PMID 8598932, 12079350, 14578449, 14718166, 16622419, 18571423 and 25 more]; H4C13 (IntAct/DIP/BioGRID) [PMID 8598932, 12079350, 14578449, 14718166, 16622419, 18571423 and 25 more]; H4C14 (IntAct/DIP/BioGRID) [PMID 8598932, 12079350, 14578449, 14718166, 16622419, 18571423 and 25 more]; H4C15 (IntAct/DIP/BioGRID) [PMID 8598932, 12079350, 14578449, 14718166, 16622419, 18571423 and 25 more]; H4C16 (IntAct/DIP/BioGRID) [PMID 8598932, 12079350, 14578449, 14718166, 16622419, 18571423 and 25 more]; H4C2 (IntAct/DIP/BioGRID) [PMID 8598932, 12079350, 14578449, 14718166, 16622419, 18571423 and 25 more]; H4C3 (IntAct/DIP/BioGRID) [PMID 8598932, 12079350, 14578449, 14718166, 16622419, 18571423 and 25 more]; H4C4 (IntAct/DIP/BioGRID) [PMID 8598932, 12079350, 14578449, 14718166, 16622419, 18571423 and 25 more]; H4C5 (IntAct/DIP/BioGRID) [PMID 8598932, 12079350, 14578449, 14718166, 16622419, 18571423 and 25 more]; H4C6 (IntAct/DIP/BioGRID) [PMID 8598932, 12079350, 14578449, 14718166, 16622419, 18571423 and 25 more]; H4C8 (IntAct/DIP/BioGRID) [PMID 8598932, 12079350, 14578449, 14718166, 16622419, 18571423 and 25 more]; H4C9 (IntAct/DIP/BioGRID) [PMID 8598932, 12079350, 14578449, 14718166, 16622419, 18571423 and 25 more]; HADHA (IntAct/BioGRID) [PMID 29568061]; HASPIN (IntAct/BioGRID) [PMID 19918049, 21397507]; HAT1 (IntAct/DIP/BioGRID) [PMID 14718166, 19410544, 19498464, 20080577, 20504901, 24981860 and 7 more].
H3C1 interacts with HDAC1 (IntAct/BioGRID) [PMID 11850410, 24722339, 26496610, 26527279, 31874856, 36089195]; HDAC11 (IntAct/BioGRID) [PMID 23752268]; HDAC2 (BioGRID) [PMID 11850410, 12626569, 24722339, 36089195]; HDAC3 (BioGRID) [PMID 24722339]; HDAC5 (BioGRID) [PMID 24722339]; HDAC6 (BioGRID) [PMID 24722339, 35676659]; HDAC8 (BioGRID) [PMID 10926844]; HDGF (IntAct/BioGRID) [PMID 21907836, 25281560, 29568061, 36089195]; HDGFL2 (IntAct/BioGRID) [PMID 26721387, 29568061, 36089195]; HDGFL3 (BioGRID) [PMID 26912663]; HELLS (IntAct/BioGRID) [PMID 29568061, 34079125, 36089195]; HIRA (IntAct/BioGRID) [PMID 24981860, 25281560, 29568061, 33961781, 34079125, 36089195]; HIVEP1 (BioGRID) [PMID 36089195]; HLTF (BioGRID) [PMID 36089195]; HMCES (BioGRID) [PMID 33961781]; HMG20A (BioGRID) [PMID 33961781, 36089195]; HMGA1 (IntAct/BioGRID) [PMID 29568061, 34079125]; HMGA2 (IntAct/BioGRID) [PMID 25281560, 34079125]; HMGB1 (IntAct/BioGRID) [PMID 29568061, 29721183]; HMGB2 (IntAct/BioGRID) [PMID 29568061]; HMGB3 (IntAct/BioGRID) [PMID 25281560, 29568061, 36089195]; HMGN1 (BioGRID) [PMID 24981860]; HMGN2 (IntAct/BioGRID) [PMID 24981860, 29568061]; HMGN4 (IntAct/BioGRID) [PMID 25281560]; HMGXB4 (IntAct/BioGRID) [PMID 29568061, 36089195].
H3C1 interacts with HNF1B (BioGRID) [PMID 11242053]; HNRNPA1 (BioGRID) [PMID 26912663]; HNRNPA3 (IntAct/BioGRID) [PMID 29568061]; HNRNPAB (BioGRID) [PMID 26912663]; HNRNPK (BioGRID) [PMID 26527279]; HNRNPL (BioGRID) [PMID 26527279]; HOXA10 (BioGRID) [PMID 36089195]; HOXB9 (BioGRID) [PMID 36089195]; HOXD13 (BioGRID) [PMID 36089195]; HP1BP3 (IntAct/BioGRID) [PMID 29568061, 34079125, 36089195]; HPF1 (BioGRID) [PMID 28190768]; HSF1 (BioGRID) [PMID 35906200]; HSPA4 (BioGRID) [PMID 26527279]; HSPA5 (BioGRID) [PMID 26527279]; HSPA8 (BioGRID) [PMID 25330109]; HSPD1 (BioGRID) [PMID 26527279]; HTT (IntAct/BioGRID) [PMID 23275563, 32814053]; ICAM1 (BioGRID) [PMID 23463506]; IGSF8 (BioGRID) [PMID 23463506]; IK (IntAct/BioGRID) [PMID 29568061]; ILF3 (BioGRID) [PMID 26527279]; IMPDH2 (BioGRID) [PMID 34079125]; INCENP (IntAct/BioGRID) [PMID 25281560, 34079125, 36089195]; ING4 (IntAct/BioGRID) [PMID 17157298, 20053357, 20705953, 31754246, 32033221]; INO80 (IntAct) [PMID 29643506].
H3C1 interacts with INO80B (IntAct) [PMID 29643506]; INTS1 (IntAct/BioGRID) [PMID 29568061]; INTS12 (BioGRID) [PMID 36089195]; IPO4 (IntAct/BioGRID) [PMID 14718166, 19410544, 19498464, 22407294, 26527279, 28514442 and 2 more]; IPO5 (IntAct/BioGRID) [PMID 29568061, 36089195]; IPO7 (BioGRID) [PMID 36089195]; IPO9 (IntAct) [PMID 24463511]; IRF1 (BioGRID) [PMID 21740303]; ITGA4 (BioGRID) [PMID 22623428]; ITIH2 (IntAct/BioGRID) [PMID 29568061]; IWS1 (BioGRID) [PMID 33961781, 36089195]; JADE1 (BioGRID) [PMID 29382722]; JADE3 (BioGRID) [PMID 36089195]; JMJD1C (IntAct/BioGRID) [PMID 29568061, 36089195]; JMJD6 (BioGRID) [PMID 29373688]; KAT14 (BioGRID) [PMID 19103755]; KAT2A (IntAct/BioGRID) [PMID 14752096, 16287840, 18838386, 19103755, 29568061]; KAT2B (BioGRID) [PMID 10545121, 10891493, 11830591, 14752096, 15005629, 15611041 and 6 more]; KAT5 (BioGRID) [PMID 20351180, 29760279]; KAT6A (BioGRID) [PMID 11742995, 27775714]; KAT7 (BioGRID) [PMID 15963510, 29382722, 36089195]; KAT8 (BioGRID) [PMID 16227571, 19766566, 36089195]; KDELR1 (BioGRID) [PMID 36089195]; KDM1A (IntAct/DIP/BioGRID) [PMID 16079794, 16140033, 16223729, 16956976, 17529991, 20228790 and 4 more]; KDM1B (IntAct/BioGRID) [PMID 23266887, 25281560, 36089195].
H3C1 interacts with KDM2A (BioGRID) [PMID 34079125, 36089195]; KDM2B (BioGRID) [PMID 17994099, 22825849, 31218831, 31531877, 36089195]; KDM3A (BioGRID) [PMID 36089195]; KDM3B (BioGRID) [PMID 36089195]; KDM4A (IntAct/BioGRID) [PMID 16415788, 16601153, 16603238, 16732292, 34269483]; KDM4B (BioGRID) [PMID 36089195]; KDM4C (BioGRID) [PMID 16732293]; KDM5A (BioGRID) [PMID 36089195]; KDM5B (IntAct/DIP) [PMID 20228790]; KDM5C (IntAct) [PMID 17320160]; KDM5D (IntAct) [PMID 17320160]; KDM6A (BioGRID) [PMID 17713478, 34269483]; KDM6B (BioGRID) [PMID 17713478]; KDM8 (BioGRID) [PMID 24981860]; KHDRBS1 (BioGRID) [PMID 26527279]; KIAA1143 (IntAct/BioGRID) [PMID 29568061, 36089195]; KIF11 (IntAct/BioGRID) [PMID 26496610]; KIF18B (IntAct/BioGRID) [PMID 25281560, 29568061, 34079125, 36089195]; KIF20A (BioGRID) [PMID 36089195]; KIF20B (BioGRID) [PMID 34079125, 36089195]; KIF22 (IntAct/BioGRID) [PMID 25281560, 34079125, 36089195]; KIF23 (IntAct/BioGRID) [PMID 25281560, 29568061, 34079125, 36089195]; KIF2C (IntAct/BioGRID) [PMID 29568061]; KIF4A (IntAct/BioGRID) [PMID 29568061, 34079125, 36089195]; KIFAP3 (BioGRID) [PMID 20081839].
H3C1 interacts with KIFC1 (IntAct/BioGRID) [PMID 25281560, 29568061, 34079125, 36089195]; KMT2A (IntAct/BioGRID) [PMID 12453419, 16878130, 20452361, 20541251, 24235145, 24680668 and 5 more]; KMT2B (IntAct/BioGRID) [PMID 23870121, 29568061, 36089195]; KMT2C (BioGRID) [PMID 23870121]; KMT5A (IntAct/BioGRID) [PMID 24981860, 36089195]; KNOP1 (IntAct/BioGRID) [PMID 29568061, 34079125, 36089195]; KPNA1 (BioGRID) [PMID 36089195]; KPNA2 (BioGRID) [PMID 36089195]; KPNA5 (IntAct/BioGRID) [PMID 22810585, 29568061]; KRI1 (IntAct/BioGRID) [PMID 29568061]; KRR1 (IntAct/BioGRID) [PMID 29568061]; KRT10 (BioGRID) [PMID 36089195]; KRT18 (BioGRID) [PMID 26527279]; L3MBTL1 (IntAct) [PMID 16415788]; L3MBTL2 (BioGRID) [PMID 24369422, 36089195]; L3MBTL3 (IntAct/BioGRID) [PMID 29568061, 33097091]; LAMP2 (IntAct) [PMID 32814053]; LANCL2 (BioGRID) [PMID 36089195]; LARP1 (IntAct/BioGRID) [PMID 29568061]; LARP7 (IntAct/BioGRID) [PMID 29568061]; LASP1 (BioGRID) [PMID 25982273]; LBR (IntAct/BioGRID) [PMID 22052904, 29568061]; LCOR (IntAct/BioGRID) [PMID 25281560]; LCORL (BioGRID) [PMID 36089195]; LEMD3 (IntAct/BioGRID) [PMID 29568061].
H3C1 interacts with LEO1 (BioGRID) [PMID 22451921]; LIG3 (IntAct/BioGRID) [PMID 25281560, 29568061, 33961781, 34079125, 36089195]; LIMA1 (BioGRID) [PMID 26527279]; LIN28A (IntAct) [PMID 34816099]; LIN54 (BioGRID) [PMID 36089195]; LMNA (BioGRID) [PMID 25948554, 26527279, 30419336]; LNPK (BioGRID) [PMID 34079125]; LRIF1 (IntAct/BioGRID) [PMID 25281560, 36089195]; LRRC41 (BioGRID) [PMID 36089195]; LRRC59 (BioGRID) [PMID 36089195]; LRRK2 (BioGRID) [PMID 20876399]; LRWD1 (IntAct/BioGRID) [PMID 29568061, 36089195]; LTV1 (IntAct/BioGRID) [PMID 29568061]; LYAR (BioGRID) [PMID 36089195]; MACROH2A1 (BIND/IntAct/BioGRID) [PMID 16107708, 16622419, 23319141, 24981860, 25417162, 28514442 and 2 more]; MACROH2A2 (IntAct/BioGRID) [PMID 25281560, 33961781, 34079125]; MAD2L1 (BioGRID) [PMID 27198228]; MAGOHB (IntAct/BioGRID) [PMID 29568061]; MAP7D1 (IntAct/BioGRID) [PMID 29568061]; MAPRE2 (IntAct/BioGRID) [PMID 29568061]; MAT2A (BioGRID) [PMID 26527279]; MBD1 (BioGRID) [PMID 15327775]; MBD2 (BioGRID) [PMID 34079125]; MBD3 (IntAct/BioGRID) [PMID 26527279, 29568061, 33961781, 36089195]; MBD4 (BioGRID) [PMID 36089195].
H3C1 interacts with MBD5 (BioGRID) [PMID 26912663]; MCM2 (IntAct/DIP/BioGRID) [PMID 25963833, 26167883, 26527279, 28514442, 33961781]; MCM3 (IntAct/DIP/BioGRID) [PMID 26167883, 26527279, 29760279]; MCM4 (IntAct/BioGRID) [PMID 21179020, 26527279, 28514442, 33961781]; MCM5 (BioGRID) [PMID 25963833, 26527279]; MCM6 (IntAct/BioGRID) [PMID 26527279, 28514442, 33961781]; MCM7 (IntAct/BioGRID) [PMID 21179020, 26527279, 28514442, 33961781]; MDC1 (IntAct/BioGRID) [PMID 29568061, 34079125, 36089195]; MEAF6 (BioGRID) [PMID 36089195]; MECOM (BioGRID) [PMID 30462309]; MECP2 (IntAct/BioGRID) [PMID 25281560, 30102379, 34079125, 36089195]; MED1 (BioGRID) [PMID 36089195]; MED14 (IntAct/BioGRID) [PMID 29568061]; MED16 (BioGRID) [PMID 19410544]; MEN1 (IntAct/BioGRID) [PMID 17050672, 25281560, 29568061]; MEPCE (IntAct/BioGRID) [PMID 29568061]; METAP2 (BioGRID) [PMID 36089195]; METTL14 (IntAct) [PMID 29507755]; MGA (IntAct/BioGRID) [PMID 26527279, 29568061, 34079125, 36089195]; MICALL2 (BioGRID) [PMID 36307841]; MIDEAS (IntAct/BioGRID) [PMID 29568061, 36089195]; MIER1 (BioGRID) [PMID 36089195]; MIER2 (BioGRID) [PMID 36089195]; MIS12 (BioGRID) [PMID 36089195]; MIS18BP1 (BioGRID) [PMID 36089195].
H3C1 interacts with MKI67 (IntAct/BioGRID) [PMID 29568061, 34079125, 36089195]; MLH1 (BioGRID) [PMID 36089195]; MLLT1 (IntAct/BioGRID) [PMID 29568061]; MLLT3 (BioGRID) [PMID 30385749]; MLLT6 (BioGRID) [PMID 36089195]; MMS22L (IntAct/BioGRID) [PMID 26527279, 28514442, 33961781]; MOGS (IntAct/BioGRID) [PMID 29568061]; MORC2 (IntAct/BioGRID) [PMID 29568061, 32112098, 36089195]; MORC3 (IntAct/BioGRID) [PMID 25281560, 34079125, 36089195]; MORF4L2 (BioGRID) [PMID 36089195]; MOV10 (IntAct/BioGRID) [PMID 29568061]; MPG (BioGRID) [PMID 36089195]; MPHOSPH8 (IntAct/BioGRID) [PMID 20871592, 25870236, 36089195]; MRE11 (BioGRID) [PMID 26527279]; MRGBP (BioGRID) [PMID 36089195]; MRPL12 (IntAct/BioGRID) [PMID 29568061]; MRPL28 (IntAct/BioGRID) [PMID 29568061]; MRPS22 (IntAct/BioGRID) [PMID 29568061]; MRPS23 (IntAct/BioGRID) [PMID 29568061]; MRPS26 (IntAct/BioGRID) [PMID 29568061]; MRPS27 (IntAct/BioGRID) [PMID 29568061]; MRPS28 (BioGRID) [PMID 26527279]; MRPS34 (IntAct/BioGRID) [PMID 29568061]; MRPS35 (IntAct/BioGRID) [PMID 29568061]; MRPS5 (IntAct/BioGRID) [PMID 29568061].
H3C1 interacts with MRPS7 (IntAct/BioGRID) [PMID 29568061]; MRPS9 (IntAct/BioGRID) [PMID 29568061]; MSH2 (IntAct/BioGRID) [PMID 29568061, 36089195]; MSH3 (IntAct/BioGRID) [PMID 29568061, 33961781, 36089195]; MSH6 (IntAct/BioGRID) [PMID 26912663, 29568061, 36089195]; MSL1 (IntAct/BioGRID) [PMID 25281560, 36089195]; MSL3 (IntAct/BioGRID) [PMID 16227571, 25281560]; MTA1 (IntAct/BioGRID) [PMID 29568061, 33961781, 34079125]; MTA2 (BioGRID) [PMID 11850410, 26527279, 33961781, 36089195]; MTA3 (IntAct/BioGRID) [PMID 29568061, 33961781, 34079125, 36089195]; MTF2 (IntAct/BioGRID) [PMID 28869966, 36089195]; MYB (BioGRID) [PMID 29954426]; MYBBP1A (IntAct/BioGRID) [PMID 29568061]; MYC (IntAct) [PMID 21179020]; MYCBP (BioGRID) [PMID 26527279]; MYH10 (IntAct/BioGRID) [PMID 29568061]; MYH14 (IntAct/BioGRID) [PMID 29568061]; MYLK2 (IntAct/BioGRID) [PMID 31980649]; MYOD1 (BioGRID) [PMID 16858404]; MYSM1 (IntAct/BioGRID) [PMID 29568061, 36089195]; NACA (IntAct/BioGRID) [PMID 29568061]; NAP1L1 (IntAct/BioGRID) [PMID 24463511, 30902546]; NASP (IntAct/DIP/BioGRID/HPRD) [PMID 14718166, 16189514, 19410544, 19498464, 20080577, 20167597 and 13 more]; NAT10 (IntAct/BioGRID) [PMID 29568061, 36089195]; NBN (BioGRID) [PMID 21187428, 26527279].